Compounds and their targets, Probes & Drugs
Organism: Homo sapiens
Each line gives the genes, then the name.

TP53 (biochemical pActivity 5.35) -> PD229553
TP53 (biochemical pActivity 5.35) -> PD231003
TP53 (biochemical pActivity 5.35) -> PD233463
TP53 (biochemical pActivity 5.35); THRB (biochemical pActivity 8.46) -> PD226458
TP53 (biochemical pActivity 5.4) -> MB710
TP53 (biochemical pActivity 5.4) -> PD227376
TP53 (biochemical pActivity 5.4) -> PD229116
TP53 (biochemical pActivity 5.4) -> PD229272
TP53 (biochemical pActivity 5.4) -> PD229829
TP53 (biochemical pActivity 5.4) -> PD230310
TP53 (biochemical pActivity 5.4) -> PD231238
TP53 (biochemical pActivity 5.4); MAPT (biochemical pActivity 4.5) -> PD231811
TP53 (biochemical pActivity 5.4); POLB (biochemical pActivity 4.05) -> PD229338
TP53 (biochemical pActivity 5.45) -> PD227254
TP53 (biochemical pActivity 5.45); LMNA (biochemical pActivity 8.0); POLB (biochemical pActivity 5.05) -> PD227868
TP53 (biochemical pActivity 5.45); MAPT (biochemical pActivity 4.65); SMN1 (biochemical pActivity 6.3) -> PD230794
TP53 (biochemical pActivity 5.48); MAPT (biochemical pActivity 4.47) -> PD230899
TP53 (biochemical pActivity 5.5) -> WAY-224029
TP53 (biochemical pActivity 5.5) -> PD228296
TP53 (biochemical pActivity 5.5) -> PD229632
TP53 (biochemical pActivity 5.5) -> PD230604
TP53 (biochemical pActivity 5.5); FTL (biochemical pActivity 5.4); MAPT (biochemical pActivity 4.85) -> PD228673
TP53 (biochemical pActivity 5.5); MAPT (biochemical pActivity 4.55) -> PD230756
TP53 (biochemical pActivity 5.5); MAPT (biochemical pActivity 5.35) -> PD232070
TP53 (biochemical pActivity 5.5); POLB (biochemical pActivity 4.75); AMPC (biochemical pActivity 5.85) -> PD230601
TP53 (biochemical pActivity 5.5); SMN1 (biochemical pActivity 4.7) -> PD231935
TP53 (biochemical pActivity 5.55) -> PD229197
TP53 (biochemical pActivity 5.55) -> PD230445
TP53 (biochemical pActivity 5.55); SMN1 (biochemical pActivity 5.7); MAPT (biochemical pActivity 7.6) -> PD231251
TP53 (biochemical pActivity 5.55); TDP1 (biochemical pActivity 5.0) -> PD226350
TP53 (biochemical pActivity 5.6) -> PD227451
TP53 (biochemical pActivity 5.6) -> PD228349
TP53 (biochemical pActivity 5.6) -> PD231073
TP53 (biochemical pActivity 5.6) -> PD231129
TP53 (biochemical pActivity 5.6) -> PD231247
TP53 (biochemical pActivity 5.6); LMNA (biochemical pActivity 4.95) -> PD230977
TP53 (biochemical pActivity 5.6); SMN1 (biochemical pActivity 6.3); MAPT (biochemical pActivity 4.45) -> PD228558
TP53 (biochemical pActivity 5.62); LMNA (biochemical pActivity 6.5); MAPT (biochemical pActivity 4.4) -> PD232043
TP53 (biochemical pActivity 5.65); MAPT (biochemical pActivity 4.85) -> PD226010
TP53 (biochemical pActivity 5.68) -> PD233535
